placental site trophoblastic tumor
Homo sapiens, Harmonizome dataset DISEASES Text-mining Gene-Disease Association Evidence Scores

Set type: disease
Association: gene-disease associations from automated text-mining of biomedical literature
Measurement: association by text-mining

Genes (39):
CSH1, CSH2, LGALS1, MCAM, INHA, HLA-G, NR0B1, ASCL2, SEM1, ABCB5, PAK4, MCM7, LNPEP, ABCB6, CEACAM5, ERAP1, MIB1, KRT18, CTSC, MEGF6, RPSA, CD200, ALPG, ALPP, ALPL,
FOSB, FOSL1, CEACAM1, CDKN2A, JUND, PAK1, MUC4, CDH1, F10, KRT7, CDKN1C, GPC3, ERBB4, NANOG
